# PLBD1

Organism: Homo sapiens
Source: Enrichr library BioPlex 2017
Set type: proteins that physically interact with the named protein or belong to its complex
Resource: http://bioplex.hms.harvard.edu/

Genes (10):
CCDC51, FTH1, GMCL1, GPATCH2L, IL31RA, PI4KA, SPICE1, TBC1D22B, VAV1, ZIC1
